Organism: Homo sapiens
Source: KEA3, PhosphoSitePlus 2021 library
Content: substrates from PhosphoSitePlus

Substrates (3):
PTPN1, RBM17, ABL1

Kinase: CLK1 (CDC like kinase 1)
